MKN45
Homo sapiens, Enrichr library DepMap WG CRISPR Screens Broad CellLines 2019

Set type: genes whose CRISPR knockout reduces the fitness of a cancer cell line
Resource: https://depmap.org/

Genes (414):
AAAS, AASS, ABCG1, ABT1, ACACA, ACD, ACOT12, ADCY4, ADSS2, AGO1, AHCYL1, AK4, ANKHD1, ANKS6, AP1G1, AP1G2, AP2B1, APC, ARF3, ARHGAP23, ARID2, ARMH1, ASF1A, ASH2L, ASL,
ASZ1, ATP1B3, ATP2B4, ATP5MC1, ATP5PB, ATP5PF, ATP5PO, ATXN10, AXIN2, B4GALT3, BACC1, BAZ1B, BBS1, BCAN, BCL9L, BHLHA15, BIRC2, BLM, BOLA2, BRD8, BRMS1, C11orf68, C16orf86, C19orf25, C1QTNF2,
C2CD4D, C8orf33, CAB39, CABP4, CACNA1G, CAD, CAPN11, CARM1, CASC3, CAV1, CAV2, CCDC144NL, CCDC43, CCDC74B, CCDC85B, CCDC87, CCNC, CCP110, CCS, CD2BP2, CDC42SE1, CDH1, CDK12, CENPL, CEP152,
CHD1, CHD8, CLDN7, CLK2, CMTR2, CNP, CNTNAP1, COG7, CORO6, COX11, COX4I1, CPAMD8, CPT1A, CRAMP1, CS, CTBP2, CTNNB1, CTU1, CUL7, CYP26A1, DCAF4, DCAF6, DCPS, DDN, DDX39B,
DERL2, DLD, DLG5, DMRTC2, DNAH2, DOLPP1, DPF2, DPH1, DPPA2, DPY30, DTX2, EFR3A, EIF3J, ELMOD3, EMC2, EML4, EPC1, ESRRA, EXOC2, F2R, FAAP20, FAM229A, FAM89B, FASN, FDX1,
FECH, FITM1, FLII, FLOT1, FLYWCH1, FOXA2, FOXC2, FPGS, GAB1, GAL, GAS2L2, GCSH, GDI2, GEN1, GET4, GGCX, GLI1, GLUD1, GOLGA6L10, GOLGA6L6, GON4L, GPHRA, GPR61, GTF2H2, GTF3C3,
GTSE1, GUCA2A, H1-4, H2AC7, H2BC10, H2BC18, H3C7, H3C8, HAAO, HAPLN2, HDAC7, HES7, HK2, HMGA2, HNF1B, HNRNPA1L2, HOXA11, HOXC6, HOXD11, HROB, HSPA1A, IBA57, IGSF3, ILK, INMT,
INO80B, INTS12, IP6K2, ISYNA1, ITGA7, ITGB5, KAT14, KBTBD2, KCTD10, KLF5, KMT2D, KPNA2, KPNA6, KRAS, KRT17, KRT6A, LCMT1, LEO1, LIAS, LIN54, LINC02875, LIPM, LRFN4, LRRC1, LRRC10B,
LRRC32, LRRC3C, LRRC75A, LTB4R2, LTBP3, LUC7L2, LZTFL1, MAEA, MAG, MAZ, MCRS1, MDH2, MDM2, MEAK7, MED24, MEN1, MET, MEX3A, MIF4GD, MINDY1, MINDY2, MKRN2OS, MMACHC, MPC2, MPP3,
MPV17L, MRPL11, MRPL23, MRPL30, MRPL37, MRPS18C, MRPS2, MRPS28, MSL1, MTMR3, MXRA7, MYO18A, MZF1, NAA40, NBEAL2, NBPF15, NCOA4, NDUFAF4, NDUFAF7, NDUFB2, NDUFB3, NFATC2IP, NFU1, NOA1, NPAS4,
NPC1L1, NPIPB6, NR0B2, NT5C, NT5C3B, NUDT22, NUP37, OGFOD1, OPA1, OR2A1, OR4D1, OR5A2, OR6C6, OSBPL9, OSGIN1, PAGR1, PAICS, PAQR6, PCDHA4, PCNX3, PCSK9, PDCL, PDE12, PDS5A, PEF1,
PEX14, PGBDF, PGP, PHKG1, PIGS, PIK3CA, PITPNM1, PMM2, PNISR, POLQ, POLR1G, PPIAL4D, PPME1, PRKCSH, PRODH, PSMB11, PTDSS1, PYGM, RAB10, RAB11A, RAB11FIP3, RAB3A, RAB4A, RAD1, RAPGEFL1,
RASL10B, RBM18, RBM23, RCOR2, RFFL, RHEB, RHOA, RMND5A, RNF115, RNF26, RNF31, RNH1, RPL26L1, RPUSD4, RRAD, SACK1E, SAMD4A, SCO2, SELENOW, SETD9, SGCE, SIPA1, SLBP, SLC25A22, SLC25A28,
SLC38A1, SLC39A10, SLFNL1, SNRPA, SNX32, SOCS3, SOS1, SOX10, SOX9, SP2, SPINT2, SPNS1, SREBF1, SREK1, ST7, STIP1, STN1, STRA13, STX4, STXBP3, SYVN1, TADA2B, TAF1A, TAF3, TAF6L,
TAMALIN, TBC1D10C, TBC1D28, TBC1D29P, TBP, TCF7L2, TEAD3, TEFM, TEKT2, TENT4B, TERF2IP, TES, THRAP3, TIPRL, TMEM208, TMEM242, TMEM41B, TMEM61, TPBGL, TRAF2, TREML2, TRIT1, TRMT6, TSC2, TSLIG1,
TSSK4, TTBK1, TUBD1, TWF1, TYMS, UAP1, UBAP2L, UBE2O, UBFD1, UGP2, UMPS, UPK2, UQCC2, USE1, USP19, USP35, USP4, UXS1, VPS16, WDR54, WDR83, WDR88, WDTC1, WNT16, WNT2,
WWTR1, XPOT, YJEFN3, YPEL1, ZACN, ZBTB7B, ZC3H11A, ZNF133, ZNF174, ZNF24, ZNF414, ZNF428, ZNF688, ZNRF2
